microRNA set: Neurog2
Species: Mus musculus
Database: miEAA, miRTarBase mature

microRNAs (1):
- mmu-miR-124-3p
